calcium ion transport
Homo sapiens, Harmonizome dataset GO Biological Process Annotations 2023

The directed movement of calcium (Ca) ions into, out of or within a cell, or between cells, by means of some agent such as a transporter or pore. (Gene Ontology, GO_0006816)

Link: http://amigo.geneontology.org/amigo/term/GO_0006816
Set type: biological process
Association: gene-biological process associations from curated gene annotations
Measurement: association by literature curation

Genes (113):
- MICU1 (mitochondrial calcium uptake 1)
- CCR1 (C-C motif chemokine receptor 1)
- GAS6 (growth arrest specific 6)
- MS4A1 (membrane spanning 4-domains A1)
- CASR (calcium sensing receptor)
- CAMK2A (calcium/calmodulin dependent protein kinase II alpha)
- ORAI3 (ORAI calcium release-activated calcium modulator 3)
- SLC3A2 (solute carrier family 3 member 2)
- SLC24A3 (solute carrier family 24 member 3)
- SLN (sarcolipin)
- CAV1 (caveolin 1)
- CACNG1 (calcium voltage-gated channel auxiliary subunit gamma 1)
- TRPV2 (transient receptor potential cation channel subfamily V member 2)
- CCL8 (C-C motif chemokine ligand 8)
- CDH23 (cadherin related 23)
- CLU (clusterin)
- CACNA1S (calcium voltage-gated channel subunit alpha1 S)
- PKD1 (polycystin 1, transient receptor potential channel interacting)
- TRPV3 (transient receptor potential cation channel subfamily V member 3)
- ITGAV (integrin subunit alpha V)
- TRPM2 (transient receptor potential cation channel subfamily M member 2)
- CACNG3 (calcium voltage-gated channel auxiliary subunit gamma 3)
- ANO6 (anoctamin 6)
- CRACR2B (calcium release activated channel regulator 2B)
- CCR5 (C-C motif chemokine receptor 5)
- CACNA1G (calcium voltage-gated channel subunit alpha1 G)
- SLC24A2 (solute carrier family 24 member 2)
- CACNG8 (calcium voltage-gated channel auxiliary subunit gamma 8)
- TRPA1 (transient receptor potential cation channel subfamily A member 1)
- TRPM7 (transient receptor potential cation channel subfamily M member 7)
- TRPC4 (transient receptor potential cation channel subfamily C member 4)
- ATP2C2 (ATPase secretory pathway Ca2+ transporting 2)
- MCOLN3 (mucolipin TRP cation channel 3)
- TRPM8 (transient receptor potential cation channel subfamily M member 8)
- SLC8A3 (solute carrier family 8 member A3)
- TRPM4 (transient receptor potential cation channel subfamily M member 4)
- RAMP1 (receptor activity modifying protein 1)
- SELENOK (selenoprotein K)
- RAMP3 (receptor activity modifying protein 3)
- TRPV4 (transient receptor potential cation channel subfamily V member 4)
- SLC8A2 (solute carrier family 8 member A2)
- PSEN1 (presenilin 1)
- CCL3 (C-C motif chemokine ligand 3)
- ATP2A3 (ATPase sarcoplasmic/endoplasmic reticulum Ca2+ transporting 3)
- TMEM165 (transmembrane protein 165)
- TRPC6 (transient receptor potential cation channel subfamily C member 6)
- TRPM3 (transient receptor potential cation channel subfamily M member 3)
- CACNB3 (calcium voltage-gated channel auxiliary subunit beta 3)
- ORAI2 (ORAI calcium release-activated calcium modulator 2)
- ATP2B2 (ATPase plasma membrane Ca2+ transporting 2)
- RYR3 (ryanodine receptor 3)
- CACNG7 (calcium voltage-gated channel auxiliary subunit gamma 7)
- CACNB2 (calcium voltage-gated channel auxiliary subunit beta 2)
- TRPC5 (transient receptor potential cation channel subfamily C member 5)
- TRPC1 (transient receptor potential cation channel subfamily C member 1)
- ITPR1 (inositol 1,4,5-trisphosphate receptor type 1)
- P2RX4 (purinergic receptor P2X 4)
- ATP2A2 (ATPase sarcoplasmic/endoplasmic reticulum Ca2+ transporting 2)
- MCUR1 (mitochondrial calcium uniporter regulator 1)
- ANK2 (ankyrin 2)
- PSEN2 (presenilin 2)
- CRACR2A (calcium release activated channel regulator 2A)
- RYR1 (ryanodine receptor 1)
- P2RX7 (purinergic receptor P2X 7)
- NALCN (sodium leak channel, non-selective)
- CACNB1 (calcium voltage-gated channel auxiliary subunit beta 1)
- FYN (FYN proto-oncogene, Src family tyrosine kinase)
- PANX1 (pannexin 1)
- ATP2A1 (ATPase sarcoplasmic/endoplasmic reticulum Ca2+ transporting 1)
- CHRNA4 (cholinergic receptor nicotinic alpha 4 subunit)
- CHRNA7 (cholinergic receptor nicotinic alpha 7 subunit)
- CACNA1C (calcium voltage-gated channel subunit alpha1 C)
- CACNA1A (calcium voltage-gated channel subunit alpha1 A)
- CHRNB2 (cholinergic receptor nicotinic beta 2 subunit)
- STIM2 (stromal interaction molecule 2)
- SLC24A4 (solute carrier family 24 member 4)
- CACNG6 (calcium voltage-gated channel auxiliary subunit gamma 6)
- ATP2C1 (ATPase secretory pathway Ca2+ transporting 1)
- TRPC4AP (transient receptor potential cation channel subfamily C member 4 associated protein)
- TRPV6 (transient receptor potential cation channel subfamily V member 6)
- TRPV1 (transient receptor potential cation channel subfamily V member 1)
- MCOLN1 (mucolipin TRP cation channel 1)
- SLC8A1 (solute carrier family 8 member A1)
- CSN2 (casein beta)
- STIM1 (stromal interaction molecule 1)
- TPT1 (tumor protein, translationally-controlled 1)
- TRPM6 (transient receptor potential cation channel subfamily M member 6)
- CALCRL (calcitonin receptor like receptor)
- TRPV5 (transient receptor potential cation channel subfamily V member 5)
- SLC24A1 (solute carrier family 24 member 1)
- CCL5 (C-C motif chemokine ligand 5)
- PKD2 (polycystin 2, transient receptor potential cation channel)
- TRPM5 (transient receptor potential cation channel subfamily M member 5)
- CACNA1H (calcium voltage-gated channel subunit alpha1 H)
- CACNA2D4 (calcium voltage-gated channel auxiliary subunit alpha2delta 4)
- NMUR2 (neuromedin U receptor 2)
- SLC24A5 (solute carrier family 24 member 5)
- NMUR1 (neuromedin U receptor 1)
- TMCO1 (transmembrane and coiled-coil domains 1)
- CACNA1D (calcium voltage-gated channel subunit alpha1 D)
- TRPC3 (transient receptor potential cation channel subfamily C member 3)
- ATP2B4 (ATPase plasma membrane Ca2+ transporting 4)
- CATSPER1 (cation channel sperm associated 1)
- ORAI1 (ORAI calcium release-activated calcium modulator 1)
- FKBP1A (FKBP prolyl isomerase 1A)
- KCNN4 (potassium calcium-activated channel subfamily N member 4)
- MCOLN2 (mucolipin TRP cation channel 2)
- GRIN3A (glutamate ionotropic receptor NMDA type subunit 3A)
- RYR2 (ryanodine receptor 2)
- RAMP2 (receptor activity modifying protein 2)
- CYP27B1 (cytochrome P450 family 27 subfamily B member 1)
- TRPM1 (transient receptor potential cation channel subfamily M member 1)
- CACNA2D1 (calcium voltage-gated channel auxiliary subunit alpha2delta 1)
